Organism: Danio rerio
Source: Gene Ontology annotations
Aspect: cellular component
Evidence codes: IBA biological aspect of ancestor; IEA electronic annotation; ISS sequence or structural similarity

Genes annotated directly (3):
- vps53: part of, IEA
- vps52: part of, IBA
- vps51: part of, ISS; IBA

GO term: GARP complex
A quatrefoil tethering complex required for retrograde traffic from the early endosome back to the late Golgi and biogenesis of cytoplasmic vesicles.
Identifier: GO:0000938
Synonyms: Golgi associated retrograde protein complex; VFT tethering complex; Vps fifty three tethering complex
Parent terms: is a vesicle tethering complex; part of Golgi apparatus; part of cytoplasmic vesicle
